Organism: Drosophila melanogaster
Source: FlyEnrichr library GO Biological Process GeneRIF Predicted zscore
Set type: genes predicted for the term from their co-expression with genes already linked to it

Genes (104):
Zasp66, glob1, CrzR, Lsd-1, Marf, AkhR, D2hgdh, DNaseII, Fer2LCH, Gba1b, GNBP3, t, Mfe2, modSP, Aldh, Mlp84B, HDAC6, Desat1, cry, PGRP-LC, Tg, wdp, Gpdh1, Mpc1, fbl,
betaTub97EF, svp, Mdr50, Acer, Rim2, Pink1, mino, Mtpbeta, pug, mxt, for, mmy, Iris, Lpin, Idgf2, Alas, bgm, Nha2, gzl, Sap-r, eas, Gk1, smp-30, Dif, shd,
Gnmt, LpR1, nec, CG6178, Lip4, tsl, mAcon1, Pdxk, v, Sply, Lapsyn, Eno, Sesn, Men, Fmo-2, Indy, Oda, whd, ltl, Spn42Dd, Idgf4, Amph, SPE, Lerp, Nha1,
Vha55, foxo, Treh, Spn42Da, Acsl, Tps1, dsb, daw, Efr, Wdr62, Idh, Pfas, Rift, Irk2, CLIP-190, Lsd-2, wupA, speck, anchor, Adh, if, pyd3, fon, PKD, Apoltp,
SLC22A, ACC, Thor, Pgant4

Gene list: long-chain fatty-acyl-CoA biosynthetic process (GO:0035338)
